Organism: Mus musculus
Source: Enrichr library MGI Mammalian Phenotype Level 4 2024
Set type: genes associated with a phenotype
Resource: http://www.informatics.jax.org/

Genes (9):
- Alx1 (ALX homeobox 1)
- Bmper (BMP-binding endothelial regulator)
- Dlx5 (distal-less homeobox 5)
- Dmrt2 (doublesex and mab-3 related transcription factor 2)
- Msx2 (msh homeobox 2)
- Npr2 (natriuretic peptide receptor 2)
- Psip1 (PC4 and SFRS1 interacting protein 1)
- Sp8 (trans-acting transcription factor 8)
- Spry2 (sprouty RTK signaling antagonist 2)

Gene set: Small Supraoccipital Bone MP:0004444
